Orofaciodigital Syndromes
Homo sapiens, Enrichr library DisGeNET

Set type: genes associated with a disease
Resource: https://www.disgenet.org

Genes (15):
- C2CD3 (C2 domain containing 3 centriole elongation regulator)
- CEP20 (centrosomal protein 20)
- DDX46 (DEAD-box helicase 46)
- DDX59 (DEAD-box helicase 59)
- DHX16 (DEAH-box helicase 16)
- GLI3 (GLI family zinc finger 3)
- HFM1 (helicase for meiosis 1)
- KIAA0753 (KIAA0753)
- OFD1 (OFD1 centriole and centriolar satellite protein)
- PACRG (parkin coregulated)
- PCBD1 (pterin-4 alpha-carbinolamine dehydratase 1)
- SCLT1 (sodium channel and clathrin linker 1)
- TCTN1 (tectonic family member 1)
- TMEM107 (transmembrane protein 107)
- TMEM231 (transmembrane protein 231)
